# oxytetracycline

Organism: Homo sapiens
Source: DSigDB
Evidence: PubChem bioassay activity

Targets (38):
- GLS (glutaminase): Potency 7.0795 uM
- KAT2A (lysine acetyltransferase 2A): Potency 28.1838 uM
- BCL2L1 (BCL2 like 1)
- PPP1CA (protein phosphatase 1 catalytic subunit alpha)
- TNNC1 (troponin C1, slow skeletal and cardiac type)
- ARNT (aryl hydrocarbon receptor nuclear translocator)
- CBX1 (chromobox 1): Potency 3.9811 uM
- TNNI3 (troponin I3, cardiac type)
- SUMO1 (small ubiquitin like modifier 1)
- GSTO1 (glutathione S-transferase omega 1)
- WRN (WRN RecQ like helicase): Potency 19.9526 uM
- PAFAH1B3 (platelet activating factor acetylhydrolase 1b catalytic subunit 3)
- BAZ2B (bromodomain adjacent to zinc finger domain 2B): Potency 2.8184 uM
- PLA2G7 (phospholipase A2 group VII)
- TNNT2 (troponin T2, cardiac type)
- HIF1A (hypoxia inducible factor 1 subunit alpha): Potency 7.9433 uM
- POLK (DNA polymerase kappa): Potency 2.8184 uM
- POLB (DNA polymerase beta): Potency 2.8184 uM
- THRB (thyroid hormone receptor beta): Potency 15.8489 uM
- PAFAH2 (platelet activating factor acetylhydrolase 2)
- MPI (mannose phosphate isomerase)
- PAFAH1B2 (platelet activating factor acetylhydrolase 1b catalytic subunit 2)
- MCL1 (MCL1 apoptosis regulator, BCL2 family member)
- EHMT2 (euchromatic histone lysine methyltransferase 2): Potency 11.2202 uM
- PLK1 (polo like kinase 1): Potency 5.3233 uM
- VCP (valosin containing protein)
- EIF4H (eukaryotic translation initiation factor 4H)
- DNMT1 (DNA methyltransferase 1)
- CTDSP1 (CTD small phosphatase 1)
- PABPC1 (poly(A) binding protein cytoplasmic 1)
- ABL1 (ABL proto-oncogene 1, non-receptor tyrosine kinase)
- RIN1 (Ras and Rab interactor 1)
- EIF4G1 (eukaryotic translation initiation factor 4 gamma 1)
- POLH (DNA polymerase eta): Potency 3.9811 uM
- FEN1 (flap structure-specific endonuclease 1): Potency 11.2202 uM
- TACC3 (transforming acidic coiled-coil containing protein 3)
- MAPT (microtubule associated protein tau): Potency 6.3096 uM; Potency 11.2202 uM
- CACNA1H (calcium voltage-gated channel subunit alpha1 H)
